microRNA set: GO0002042 cell migration involved in sprouting angiogenesis
Species: Rattus norvegicus
Database: miEAA, miRWalk GO mature

microRNAs (3):
- rno-miR-124-3p
- rno-miR-290
- rno-miR-29b-3p
